# regulation of protein serine/threonine kinase activity (GO:0071900)

Organism: Drosophila melanogaster
Source: FlyEnrichr library GO Biological Process 2018
Set type: genes annotated to a Gene Ontology biological process

Genes (23):
CycD, trbl, CycB3, CycE, dap, Pi3K92E, CycB, Cdk7, Schip1, Rac1, CG6345, CG9286, Blm, Rho1, CycH, CycG, rictor, CG30291, CycA, Sin1, Mat1, raptor, CycJ
